Gene list: TG(22:4(7Z,10Z,13Z,16Z)/18:3(6Z,9Z,12Z)/22:4(7Z,10Z,13Z,16Z))
Species: Homo sapiens
Database: Harmonizome dataset HMDB Metabolites of Enzymes
Link: http://www.hmdb.ca/metabolites/HMDB54784
Set type: metabolite
Association: protein-metabolite associations by manual literature curation
Measurement: association by literature curation

Genes (34):
CD36, LIPE, APOA4, LIPA, APOB, APOE, DGAT1, CEL, MOGAT3, LIPF, CPT2, CETP, APOA5, PLB1, CES1, LIPC, APOA1, LIPG, APOC3, P4HB, PNLIPRP1, PNLIP, PNPLA3, MGLL, MTTP,
PNPLA4, PNLIPRP2, MOGAT2, SLC27A1, DGAT2, MOGAT1, LPL, CPT1B, CPT1A
